Disease: nuclear type mitochondrial complex I deficiency 15
Species: Mus musculus
Database: Alliance of Genome Resources disease annotations
Description: A nuclear type mitochondrial complex I deficiency that has material basis in homozygous or compound heterozygous mutation in the NDUFAF4 gene on chromosome 6q16.1.
Identifier: DOID:0112077
Synonyms: MC1DN15; NDUFAF4-related condition
Parent terms: is a autosomal recessive disease; is a nuclear type mitochondrial complex I deficiency
Evidence codes: IEA electronic annotation

Associated genes (1):
- Ndufaf4 (NADH:ubiquinone oxidoreductase complex assembly factor 4): implicated via orthology, IEA based on NDUFAF4 (Hsa), NdufAF4 (Dme)
